medial motor column neuron differentiation
Mus musculus, Gene Ontology annotations

The process in which differentiating motor neurons in the neural tube acquire the specialized structural and/or functional features of medial motor column neurons. Medial motor column neurons are generated at all rostrocaudal levels and send axons to the axial muscles (medial group) and to the body wall muscles (lateral group). Differentiation includes the processes involved in commitment of a cell to a specific fate.

Identifier: GO:0021526
Parent terms: is a cell differentiation in spinal cord; is a neuron differentiation; part of somatic motor neuron differentiation
Aspect: biological process
Evidence codes: IEA electronic annotation; IGI genetic interaction

Genes annotated directly (2):
- Lhx3 (LIM homeobox protein 3): acts upstream of or within, IGI with Lhx4 (occurs in tail spinal cord; results in acquisition of features of motor neuron) PMID:9865699 | involved in, IEA
- Lhx4 (LIM homeobox protein 4): acts upstream of or within, IGI with Lhx3 (occurs in tail spinal cord; results in acquisition of features of motor neuron) PMID:9865699 | involved in, IEA
